Organism: Homo sapiens
Source: Harmonizome dataset Pathway Commons Protein-Protein Interactions
Set type: interacting protein
Association: protein-protein associations from low-throughput or high-throughput protein-protein interaction data
Measurement: association by data aggregation

Genes (2070):
PPT1, SEPTIN9, APBB1, HNRNPA3, TEX10, LIN28B, SREK1, GTSE1, PKP1, TMPO, FGF7, RCBTB1, ESR2, PRKRA, GTF3C3, NAT10, RRBP1, ALDOC, KCNH2, MYH10, ILKAP, PCBD1, CLIC1, KRT31, TREM2,
MED12, TIAL1, DNAJC13, HNRNPLL, POLDIP3, GNA13, DAZAP1, KRT6C, CIRBP, PPP1CC, EXOSC2, TUBA4A, VCP, PAK2, RRS1, TRIM41, KEAP1, ABT1, CSTF1, PSMA5, TUBA1A, COMT, MYO1F, THOC2, MYL12B,
EIF3D, DDX20, UFL1, OGDH, DSG4, CDC37, KCNAB2, DHRS2, COLGALT1, EFTUD2, YWHAZ, ZYX, SNRPD3, ATP1A4, M6PR, RPS13, A2M, DDX50, TAF15, SYNGAP1, RBBP6, ATAD3C, PRKAR2A, MRPS31, PIK3R3,
CUL2, SNRPD1, ZC3HAV1, VPS26A, EGFR, ZC3H11A, PRR4, GSTK1, HP1BP3, FRS2, FLCN, NSRP1, GM2A, PAIP2, DOCK7, SNU13, ADK, NMT1, KRT6B, MPP1, CPSF2, PATZ1, NIF3L1, YBX3, ZMAT5,
CCDC106, SRSF11, COL17A1, KATNAL2, THOC6, PNO1, H1-4, DNM3, KRT24, AP3B1, UBA7, EIF4E, FGF18, RPS27L, ATG2A, RPN1, YAE1, SUPT4H1, SAFB2, EPB41L2, HPRT1, IGLC2, FAF2, HSPB1, OPA1,
YTHDC2, PSMC5, PREPL, PRMT5, RAB8B, XRCC6, COPG1, C18orf32, SF3B1, GTF3C5, RASSF1, ATP2B1, ACADM, RAB11FIP5, GTPBP10, OAT, PRPF40A, EPN1, NRG3, DBR1, RXRB, AXL, FLG, STK3, HACD3,
PRMT1, GTF3C4, PIK3R1, SMARCC1, PIP5K1C, U2SURP, SET, EIF3M, EEF1E1, WDR41, CAVIN1, SLC25A5, GNG3, KIF2A, RPL29, GTF3C2, NPLOC4, VAT1, SNAP29, CHI3L1, RBM8A, IGKV4-1, MCM6, FARP1, EPPK1,
H1-5, GTF3C1, CDC23, AGO1, ILF3, RPL17, MYO3B, LANCL1, HNRNPK, NME1, PRDX2, IMPDH2, LLGL1, ZFP91, YWHAH, CDK4, VPS28, NAA38, RPS4X, LUC7L3, GPKOW, CCDC86, RPL31, UNC80, KRT77,
ANP32B, ECH1, H1-3, VASP, ATG7, PRKDC, GNB3, SDHB, SUN2, H2BC13, EIF4G1, SEC23B, NCAPG, LAD1, GAB2, RPL37, RPL26L1, HSP90B1, ZNF638, PURA, RBM12, SLTM, MSX1, IRAG1, DYNC1H1,
EIF4A3, SSR1, GTF2I, HARS1, NUCLEOLIN, FTO, RPL27, CPSF7, NELFCD, SNRPE, HMGA1, CHM, BAG6, PRRC2A, DDX23, ARPC3, DDX1, CBS, TPP1, KRT10, CNOT10, PPP2R1A, PSMD11, HMGB3, SRI,
MRPL18, SRSF3, UBQLN4, SOX15, DLST, PSMD3, SDAD1, GVINP1, TSLIG2, FAU, ZBTB4, CAVIN3, CPSF3, SMN2, NACA, OPLAH, ZNF787, DDX55, SERBP1, DDX21, TJP1, HS2ST1, PSMB3, ATP5F1C, PDGFB,
PIP, RPL37A, DYNC1LI2, TIA1, RTRAF, DHX38, BCL7C, AKR1C1, NDUFB4, RPL4, CDK2AP1, TFPI, DIS3, ASF1A, MCCC2, PPIA, POLR2E, PABPC3, FASTKD2, RBFOX2, TECR, SNAP23, RPL8, PRDX3, ZWILCH,
RCC2, LUC7L, SF3B2, RPP38, GTF2E1, GNG8, MATR3, STRN, CDC16, HNRNPR, RPS19BP1, GSPT1, SRSF1, MRPL15, RARS1, MRPS35, PPP1CA, PARP1, ITGAV, KANK2, FLNB, PRP4K, PLS3, RPP30, MTHFD1L,
FHOD1, PTPN11, RBM43, DUS3L, H2BC21, AKAP8, TNPO1, EPDR1, SNRPG, FCGR2A, PHF5A, H2BC11, MICU1, RBM17, ACIN1, ALB, MAZ, FLOT1, GNG2, CWC27, CLIC2, WDFY3, MRPL13, HLA-B, SF3B4,
U2AF2, PYCR1, TARDBP, PDIA3, MRPL9, IPO5, NEK9, FIS1, PPIL1, SRSF9, G6PD, FLG2, NCBP1, RBM14, DHX57, ZNF510, PRKAG1, PLSCR1, RNH1, SCAF11, MRPS21, ATP2B3, NCKAP1L, PRDX1, SMTN,
RPL10L, TFB2M, YWHAE, LRPPRC, LDHA, NUP107, TMEM109, TEC, IER3IP1, DCTN2, SEC24B, TPI1, NOP14, SAR1A, MIDEAS, ATP1A3, RCC1, SMARCB1, PROSER2, RARS2, TOX4, FGF20, PSMC6, PRC1, RPL13,
DPYSL2, SMAP2, RBM10, NDUFS1, AIFM1, CLP1, SEC61B, H2BC12L, MRPS18C, CTSD, CBR3, IGKV1-5, RAPGEF2, EEF1A2, FLNC, POTEH, NCK2, RPL5, GNG4, YTHDF3, ARMC10, PRKCD, TFG, POLR2B, GIN1,
S100A16, PTCD3, ATP5F1A, CSTA, RPS24, CSNK2A2, IRAK2, NUP210, ITK, PIP5K1B, FCGR1A, AFG3L2, SPTBN1, CSTB, FAM120A, IARS1, PEG3, AGO2, GIGYF1, IGHG2, CHCHD1, SFXN3, PIK3R5, A1CF, DUT,
TRMT112, IGHM, STK4, NDUFA9, PPP2R2B, PDCD5, RPL14, TMEM214, GAR1, CAP1, KYAT3, NOM1, MYBBP1A, SEC22B, MED30, HSPA4L, STOM, EBNA1BP2, RPL18A, SACK1D, TXN, PEG10, GNG11, LSM12, SEC63,
LRRC59, LDHB, PRDX6, OTULINL, ILK, PBXIP1, PSMD6, H1-10, EZH2, WBP11, STRBP, KRT14, CD81, ALDH18A1, EXOSC5, TARS2, ASB2, H2AC13, ATP12A, ATIC, SF1, PDHB, S100A9, DDX6, FGFR1,
DROSHA, TP53, HIKESHI, RBM27, SUB1, TRAP1, RPL22, MRPS27, RAB33B, LAS1L, RAMAC, HSP90AA4P, SLC3A2, HMGB1, STXBP3, GOLGA3, STBD1, GSTO1, SQSTM1, CFAP410, GSTP1, PABPC5, MOGS, TUBB3, ALMS1,
MPO, RPS6, GMPPA, KRT75, PECR, RPL27A, CSE1L, WDR18, KRT35, AKT2, DHX8, PDIA6, RPL34, HSPA5, GNAI3, IGLC3, UPF2, GNL3L, LSM7, IK, CUL3, AGO3, PSMD13, MRPL41, MCM2,
MRPS16, C8orf33, USP39, MDN1, CNBP, CCT2, IRS2, UBC, KBTBD6, SRPRB, CREBBP, HSPA1B, MAP7D2, CAPZB, ASCC2, MRPL12, ESRP2, KRT2, MAP1LC3A, RELB, THBS1, EZR, EEF1G, SLC16A1, TCP1,
CARS1, S1PR5, NDUFA5, SCAF4, TCOF1, ALDH3A2, KTN1, MRPS9, WDR62, ATXN2L, CCT4, ACOT13, MYH9, ACTA2, PPP2R2A, ACAD11, RECQL, GNL2, EXOSC7, SRSF8, EIF5A2, FIP1L1, YWHAQ, MRPS25, PRPF8,
PSMB1, MAPK1, GNB1, PIK3R4, TAGLN2, KIF5B, TOPBP1, RPLP0, XPO4, HEXIM2, MED8, HSPH1, NUP88, UBE2L3, RUVBL1, TNRC6C, WASF1, ZBTB8B, NOA1, FDFT1, SEC24A, MAP7D1, RFC1, CORO1B, CNOT3,
IDH2, PIK3AP1, PACS1, LENG1, NELFA, DNM1, PCNA, RPS4Y2, CLEC4M, NDUFV2, ALDH9A1, NDUFA2, ABL1, NOP2, DRG1, NCAPD3, ATP2A1, MARCKS, NRG1, HSPA6, AGBL1, CD80, KRT33B, WASF2, PRKACA,
RPS10, NFKB1, LYAR, RAB1A, IPO8, IKBIP, ATP5F1B, TKT, H3-3A, FAAH, RPL18, CNOT1, TSLIG3A, RBM22, CYRIB, EWSR1, RABAC1, SRPRA, GNB5, MRPL44, KRT80, SFPQ, SEC61A1, BACH1, DDX42,
LSM14A, PIK3CD, PRPF38B, DAP3, MED27, SRP19, LUC7L2, ABI2, IGLC6, GNAT3, WWOX, FCF1, POP1, OGDHL, LMNA, TK1, GYG1, RNASEH1, ACTN4, CNN2, DIAPH1, TUBB1, XPO5, NECAP2, KRT27,
EPB41L5, CLCF1, SAFB, ATP1A2, EIF2S1, GNA12, IGLC1, DGAT2L7P, QARS, PKP3, SCRIB, EML4, LGALS1, MYL4, DOCK8, HOXC9, DDOST, IKBKG, CTPS1, WDR77, FGF9, MRPL11, PTBP1, MICU2, DENND3,
NIP7, VARS2, APOBEC3C, NEDD4, SRP14, USP10, PABPN1, PSME3, FGF22, ALYREF, DHX16, SART3, KPNB1, FTSJ3, ATP5F1D, COPA, DNM2, RAB23, PDAP1, POLR3D, ANAPC10, TSN, FGF5, POLR1A, PRRC2C,
KLRC2, TRIM29, NPM1, CDSN, PRKCB, GFAP, CALR, MRPS5, ZC3H14, MED4, AQR, TUBB2A, NCKAP1, DDX3Y, FGF8, DHX9, XAB2, GRWD1, RPL12, ECPAS, BRD8, DOK1, GSN, AHNAK, PTGES3,
XRN2, HEY1, KRT1, LSM14B, TUT4, PPP1CB, RCN2, ZNF676, GTPBP1, P4HB, SCAMP3, PRKCZ, CLTC, SNRPB, TOGARAM1, RPS8, PDIA5, ACTN2, VAV2, CLASRP, AGL, ALKBH5, PATL1, SART1, PFN1,
ACLY, METTL1, HR, ENO2, RAB5C, ATP2A3, RBM26, PPP2CB, EIF3C, RPS5, TUBAL3, SND1, ARF1, GTF2B, AMPD1, TGM1, MCM3, STXBP2, ERBB4, F7, NUCKS1, BAG4, LARS1, SLC25A24, RBM12B,
RPL36, RPS29, RNPC3, CENPE, ATP6V1A, JUP, IRS1, RPTN, PIK3CA, HSPA1L, AHSA1, TM9SF1, POLR2C, PARN, TERF2, BZW2, NOB1, VAPA, MYO1B, KRT82, IQGAP2, GNB4, EIF4A1, PTCD1, ZC3HAV1L,
EPB41, IDH1, GLRX3, KRT76, HADHB, PSMD1, DECR2, KRT16, COXFA4, GNG12, XPOT, RRP12, EXOSC6, PUS1, GPC6, DIMT1, TBC1D2, HSPD1, PSMG1, MRPL40, STAT3, YTHDF2, THRAP3, GNAI2, MACF1,
TTN, TRIM56, WDR48, SERPINB2, ZNF768, MRPS12, UHRF1, ATP2B2, CWF19L1, WDR11, SCYL1, TOP1, RBBP4, VEGFA, ARHGAP4, ACTG1, SNRNP70, SF3A1, CD86, ARMC7, CPT1A, KRT4, ME2, SRSF10, EIF5,
CDKN2AIP, BMP2K, HSPA9, TARS1, RPA2, HLA-E, HYOU1, ARPC2, BUB3, COA5, ACOX1, KLB, NARS2, CARM1, LASP1, YBX1, COPB1, CNN1, AAK1, SEC16A, ABI1, MRPS17, NUP205, HSP90AB4P, RTCB,
CANX, SQOR, CUL4B, RNPEP, AZGP1, SRRM1, TSR1, ATP5MF, PHGDH, GPI, TTC9C, TUBB4A, IRS4, SYNE1, MRPS6, RDX, DNAJC7, ERH, CTNNB1, PPP2CA, EIF3A, WWP1, CENPV, EREG, LSM3,
SMARCC2, RPL36A, POLR2A, HNRNPM, MRPS7, VARS1, ASPH, AMOTL1, MCM4, ABCF1, ATP2B4, ANXA7, AKT1, AFDN, RFC3, CTNND1, RSL1D1, PLS1, VIM, EEF1B2, PCMT1, LCP2, ILF2, MYO1C, HNRNPUL2,
MYCBP2, MED14, EXOSC3, NCOA5, PRPF4, UBA1, RPL15, HSD17B10, ATP6V1G2, ATAD3A, RPS15A, DLGAP4, PHB2, TIMM44, KARS1, GRK2, RAVER1, RPL30, PUM3, DDX46, NUDT16L1, SEC24C, NUDT1, DDX3X, RPL7A,
FOLH1, ITCH, HNRNPA2B1, FUBP1, GABARAP, SNRPA1, FAM234A, DNAJB1, TRMT6, SAMHD1, PCF11, RAN, MKI67, ARCN1, MSANTD4, PDLIM5, STAU1, EIF3H, NDUFA10, ALDOA, PDCD6, PRPF19, PSMB5, YWHAB, PFKP,
NAPA, APEH, KRT78, LRRC47, BTK, SF3A2, AP2M1, RPL24, TMC1, PDGFA, MRPS23, SERPINE1, ADD3, MED1, IRGQ, MPP2, FBL, DDX5, ERLIN1, NOC3L, SRRM2, BCL2L2-PABPN1, SMURF2, API5, DKC1,
CAPZA1, IGHG1, RPL10A, RPL6, THUMPD1, RSU1, DSG1, AUH, TUBB8, CPNE1, TNPO2, SHMT2, SNRPB2, ARID1A, PDCD7, RPS27, POLRMT, PFKL, RPS16, ITGB1, GPATCH4, ARPC4, PEF1, GNB2, RUVBL2,
ATG3, DDX18, RBM34, DSP, GRAP2, CKB, NUDT16, DSC2, SRP9, GPC4, NRIP1, MAGT1, RRP1, HNRNPC, H4C6, RPS6KA1, VPS35, ASF1B, MCM5, RPL7L1, AURKA, KPNA2, SPRR1B, INPP5D, WDR6,
GIPC1, FOXK2, NCOA7, CYP2C8, EGF, CHD3, ANXA2, GYS1, HDAC1, PYCR3, SIN3A, RANBP2, PGAM5, SERPINB8, RPL35A, ARHGEF7, SRPX, RAB3GAP2, DNAH1, FUBP3, MED17, ACTR1A, LPCAT1, MPHOSPH10, ZC3H4,
SNRPC, RPS19, ZRANB2, RMDN3, BCAS2, PDCD6IP, SEPTIN2, EXOSC1, MRM1, KLHL12, KRT85, NXF1, ITGB2, STX4, ARHGEF2, VDAC2, EED, NUSAP1, SRSF4, ATL3, RPS7, BCLAF1, RFC4, MTDH, CWC15,
SERPINB13, MRPS14, PTBP3, RBM47, NCOA3, TSLIG3C, KRT9, ACACA, TBL2, CLPB, PDGFRA, ACOT8, IGF2BP3, DNAJA2, XRCC1, NIPSNAP2, SNRPF, HNRNPDL, ARRB1, SNRPA, PLEC, ELMO2, YARS2, MYO1E, UPF1,
SLC27A2, GNG5, ZMPSTE24, PPP3CB, MRPL22, UBAC1, TMED10, IGF2BP2, CSDE1, FXR2, PLCG2, AKAP9, RTCA, HAT1, CYFIP1, VAV3, RPS20, CALD1, HCFC1, FGF4, SSR4, EIF4G3, PRH2, DNTTIP1, SLC25A3,
MOV10, EEF1D, SLC25A6, FGFR4, KITLG, RRM1, SDF4, PLAA, CLINT1, RPLP1, CORO7, GNL3, IQCB1, IFI16, CLGN, ATAD1, ESS2, RPF2, PGK1, EXOSC10, NRG4, PIK3CB, NRDC, TPM3, LRBA,
CAMK2D, CLTB, SNRPD2, CALML5, WDR5, SYMPK, NARS1, MRPS15, PSMA2, HSP90AA1, LSM1, LARP4, ALAD, PAICS, SRPK2, KL, EIF3K, TUBB6, GCN1, SF3A3, PAPOLA, LIN7C, RFC5, URI1, CHD4,
EPRS1, NNT, SNRNP200, RPS15, LAT, RHOA, PCBP1, BROX, ACTN1, ANAPC5, KLRD1, KIF5C, CYRIA, PLCD3, SOS1, RPL26, MAPRE1, POFUT2, MRTO4, POP4, PUF60, DNAJA1, PLCG1, CD28, FGFBP1,
AP1B1, HADHA, YES1, HPSE, CTSA, UACA, ANXA4, COPE, DDX56, AP2B1, RAB11B, ATP6V1B2, SCCPDH, RASAL3, CCDC88C, PRKACB, NAPG, NSMAF, MYLK2, APOBEC3B, COPG2, DDX39A, UTP23, TBC1D15, PDHA1,
RPLP2, TYROBP, KIDINS220, TRIP13, ASH2L, SUZ12, UBE2N, ZCCHC3, F8, MAGOH, NOP53, CKAP4, ZCCHC8, SYK, SERPINB3, C19orf53, PSMB2, CPSF1, EIF3I, VSIG8, FLNA, CHTF18, LMAN2, FLYWCH1, NME2,
ACTR3, FARSB, KCNAB1, ATP1A1, RPL32, SURF4, RPAP3, EIF3G, SCN1A, CAND1, KRT17, HTATSF1, IPO7, IKBKE, RAP2B, CRKL, RPS18, TGM3, IMMT, HNRNPL, PGD, PPA2, SNRNP27, BUD31, PLOD1,
HSDL2, DES, MTHFD1, MAP1S, KRT13, CDK2, UBA52, RPS4Y1, CCT5, SF3B5, AIMP2, PELP1, S100A10, U2AF1, GUCY2F, EIF4A2, STIP1, MRPS34, GFPT1, MRPS28, TOE1, MTPN, CORO1C, ACOT9, TCEA2,
ZC2HC1A, RAB10, HNRNPA1, HKDC1, C1QBP, CLTCL1, HNRNPA0, BICD1, BET1, PTK2B, CAPRIN1, CLASP1, B2M, LSM2, TRAT1, ERBB2, FGF23, ERBB3, IPO4, SLK, DDX41, RPS23, CSTF2, TRIM28, PICALM,
POLR2H, PPIL4, IGHG3, CCDC124, SFN, AIMP1, POLD1, SDHA, PLRG1, TSLIG3B, RAE1, MGME1, TUBA1C, ATP4A, CCT3, IMP3, ST13, RPS25, CCDC59, PBRM1, LPCAT2, STRAP, TRIM33, UBA5, UBAC2,
PRDX4, NOP56, RAC3, MED13, HSPG2, GRSF1, FXR1, ESYT1, CSNK1A1, FN1, CSTF3, DNM1L, EXOC5, CMYA5, SRRT, MYL6, DDX47, IGKC, PDGFRB, SRSF7, HSP90AA2P, SGPL1, RER1, DNAJC9, QPCT,
GRK3, ZFR, PSMG2, RACK1, TRA2B, SRSF2, IGF2R, PRPF6, VAV1, HDLBP, ANXA1, FNIP1, CNP, TRMT61A, HNF4A, GMPS, NUP155, EIF5A, CCAR1, DDX28, SACK1F, BYSL, PDPK1, NOP16, EPB41L1,
RPL28, ATG4A, SUPT5H, FGF17, CCNT1, CRYBG1, FOXK1, PSMD7, KDR, MRPS22, HSPA4, RPS28, PABPC4, DPY30, CCT6A, SUPV3L1, ERLIN2, ACTB, PIK3R2, PEBP1, LIN7A, EIF3B, DYNC1LI1, LAT2, RPS3,
DHCR7, GLA, RPS6KA2, HEXIM1, GRB2, RPL21, PNKP, FECH, KRI1, BEND5, STON2, RPS11, FMR1, MZT2B, RPL7, TUBB4B, SRC, CAT, HNRNPF, CKAP5, TIMM50, NOP58, CAD, TPR, RAB7A,
HSPA7, CD19, ANKFY1, ATP5PD, G3BP2, DECR1, CEP55, CDK5RAP3, NBPF8, AARS1, TTLL12, NHERF1, NCOR1, TMEM160, SYNCRIP, RPS3A, PKM, PSPC1, ACTN3, SPATS2L, TTBK2, MTAP, EIF4B, NSUN2, EIF6,
DDX54, KLRK1, DHX36, EXOSC9, LTV1, HNRNPD, LSM6, LGALS7B, NKRF, NOC2L, YLPM1, POLD3, WASHC5, ARHGEF1, HARS2, RPS9, TEFM, DYNLL2, HMGB2, ATG16L1, EIF3F, G3BP1, MYL12A, CSNK2A1, MRPL48,
MSH6, CTPS2, RPL36AL, MRPS11, YKT6, YWHAG, HCFC2, RBM28, FYN, LSG1, TP63, RBM15B, RPA1, HBEGF, GOLGA4, DCD, ZW10, AHCY, BRK1, MED16, CHLSN, DHX15, TUFM, VTN, GNAS,
HOXC8, GMDS, ATP5PB, GALK1, FCGR3A, CD3G, GAB1, CIZ1, GNG13, RBM4B, ZNF326, LAMTOR1, GNGT2, TXK, LRRC1, RAC1, SLC7A5, PDF, MSN, SLIRP, HOXA9, KRT18, JMJD6, TJP2, IKBKB,
BRIX1, MRPS18B, CNN3, PUS7L, SLC1A3, DTYMK, AGPAT5, C1orf35, CELF1, USP7, NSUN4, SKA3, FASN, SERPINB4, WBP2, AP2A1, RFC2, ARL1, HSP90AB2P, EHHADH, UBAP2L, ARL2, ELAVL1, NUFIP2, PAFAH1B2,
KRT6A, DLAT, RPS2, TRMT61B, SH3BP1, CCT8, PRPF3, KRT71, PA2G4, NDUFS3, FAM91A1, PDCD10, TFAM, ATP5MG, ARL8B, RAB15, RPS12, MDH2, CYP4Z2P, PYGL, SERPINH1, GTF2E2, RPS6KA3, SMC1A, ESF1,
HNRNPH2, AKAP1, ARG1, ALDH1B1, RPS26, SNX3, MRPL45, HEATR3, COBLL1, EIF2AK2, PRPH, IQGAP1, PPP1R10, EPS15, CDC42, PPA1, SH2D2A, SPTAN1, LCP1, ARF6, ESYT2, NFATC2IP, TUBB, MME, TFRC,
CLASP2, MARCKSL1, PIP5K1A, PIK3R6, PSMC4, HNRNPU, PWP1, RAB39A, WDR45B, RPUSD2, POP5, ATP6V1H, RBM25, RBM39, DLD, MAP1B, SIPA1L2, DHCR24, NAA15, POLR2I, LCK, MRPL16, WASF3, UTP14A, ACAT1,
QKI, BABAM2, DARS2, RNMT, MYO6, NOMO1, MTFMT, COX5B, S100A11, POF1B, NOP9, ZC3H15, DDX39B, CYFIP2, ITSN2, MPG, GFPT2, PDXK, CHTOP, PHB1, KRT3, DNAJC10, MARK2, XPO7, SMU1,
MSH2, CTTN, DPF2, GNGT1, HNRNPH1, CAMSAP3, PLOD3, SLC1A5, PPID, FLOT2, RBM42, VCL, CAPN2, ATP5PO, AAMP, TRMT2A, PABPC1L, EIF2S2, SSBP1, BAIAP2, H1-0, GDI2, SHC1, MAP4K4, EEF1A1,
SRSF5, PSMA6, GNG10, HNRNPH3, ALDH2, RBM15, COPB2, GALE, KIF5A, NEFM, SACS, PNN, TGM2, UTRN, LETM2, CCT7, IQSEC1, MARS1, GABARAPL1, EXOSC4, RPAP2, NSF, SLC7A6, RPL3, MDC1,
SIPA1, PRPS2, NOC4L, KHSRP, LRRC15, NUP50, ADD1, RAB35, HEATR4, NUDT21, DDB1, ENO1, MRE11, LSM4, EEF2, RPL13A, FGF19, RPL11, RAP1B, GRB7, XRCC4, LGMN, RPL23A, EIF4H, PCBP2,
CDC5L, RNPS1, TLN1, RPL23, NELFE, DAB2, GATAD2A, KLC1, ERI1, NELFB, RPSA, RPL35, GNAL, AP2A2, S100A8, TRA2A, TRIO, POLR3C, NCSTN, POLR1C, GLUD1, MTREX, POLR3A, LRRC8C, FGF1,
TCERG1, NIBAN1, TRIM21, PES1, KLF16, FAR1, DNAJB12, WBP4, RPL13AP3, PLK1, FGF6, FGF16, NUP214, XPO1, GTPBP4, SMARCAL1, COL1A1, DOK7, RPL3L, ACTBL2, NBR1, FERMT3, H2AC4, LARP1, YTHDC1,
FGFR3, SMARCA5, H1-1, CNOT11, CAMK2G, TRIP11, RPRD1A, METTL16, FYCO1, BARD1, AKT3, HNRNPUL1, RPS14, FUS, SSRP1, IGF2BP1, ITGA5, DNAAF4, CFL1, TSR2, HOXB9, MRPS2, IPO9, H2AZ2, EMG1,
HSPA8, DDX24, CTCF, NHP2, TRIM24, EIF3L, HSPE1, PRPF39, FEN1, DIS3L2, PGAM2, DIDO1, XRCC5, CSNK2B, SON, PUS7, MAP1A, TNRC6B, MALT1, RBMXL2, PIP4K2A, DDB2, MED24, LONP1, HNRNPCL1,
TMT1A, BCKDHA, CNOT12, DDRGK1, MORF4L2, MED23, ATXN10, CUL4A, TBC1D2B, GART, PIK3CG, SUPT16H, KIT, RPL38, CARD9, H2AC1, FGF10, DDX27, RBM3, PI4KA, FKBP8, CGN, HSD17B4, EDC4, RO60,
SLC25A12, SSB, ACTG2, RPL10, MAP4, TENM3, SMCHD1, UTP3, PFN2, LAMA5, EIF5B, BTC, LARP4B, EIF3E, GNG7, MAX, LGALS3BP, PRKCI, FGF2, APEX1, RBM19, GNAO1, CD247, PSMD2, NAP1L4,
UBE3C, SMARCA4, ESR1, EIF2S3, LIG3, KHDRBS1, SLC25A1, HNRNPAB, RANBP6, BAG2, H1-2, FSCN1, RPL19, CBX3, NAP1L1, BUD23, POLR1G, MAT2A, FAHD1, ALDH1L2, YIPF1, NRG2, RPS17, PSMD12, PABPC1,
NONO, TRIM25, NOLC1, GEMIN5, IGHG4, ATP2A2, HSP90AB1, GAPDH, NIPSNAP1, ASCC3, PLIN3, CLIC5, USP15, COA6, CLNS1A, ABCD1, PRKAA1, PSMD14, ITGA4, MRPS26, PTRH2, PNPLA6, SNRNP35, CELF2, LYZ,
KBTBD3, ATG4B, SLC25A13, RALY, CMAS, SMURF1, SEC23A, CACYBP, DYNC1I2, HMMR, DARS1, ERGIC3, MIF, FGFR2, KCTD12, OLA1, RBMX, IDI1, UQCRC2, CHAF1A, GABARAPL2, SF3B3, DDX17, POLD2, GUF1,
PRPF31, MTA2, UBE2M, TF, DHX30, SRSF6, KRT5, TRIM45, ANK2, NEK1, FGF3, TUBA3C, SCFD2, WWP2, GARS1, PSMC3, RASSF5, FCHO2, BMS1, TFCP2

Gene set: CPSF6
cleavage and polyadenylation specific factor 6, 68kDa. The protein encoded by this gene is one subunit of a cleavage factor required for 3' RNA cleavage and polyadenylation processing. The interaction of the protein with the RNA is one of the earliest steps in the assembly of the 3' end processing complex and facilitates the recruitment of other processing factors. The cleavage factor complex is composed of four polypeptides. This gene encodes the 68kD subunit. It has a domain organization reminiscent of spliceosomal proteins. [provided by RefSeq, Jul 2008] (NCBI Entrez Gene Database, 11052)
Link: http://www.ncbi.nlm.nih.gov/gene/11052
